Organism: Mus musculus
Source: Gene Ontology annotations
Aspect: molecular function
Evidence codes: IEA electronic annotation; ISO sequence orthology; ISS sequence or structural similarity

Genes annotated directly (1):
- Ppp1cb (protein phosphatase 1 catalytic subunit beta): enables, IEA; ISS; ISO

GO term: myosin-light-chain-phosphatase activity
Catalysis of the reaction: myosin light-chain phosphate + H2O = myosin light chain + phosphate.
Identifier: GO:0050115
Synonyms: [Myosin light-chain]-phosphatase activity
Parent terms: is a phosphoprotein phosphatase activity
